GO term: iris morphogenesis
Species: Gallus gallus
Database: Gene Ontology annotations
Description: The process in which the iris is generated and organized. The iris is an anatomical structure in the eye whose opening forms the pupil. The iris is responsible for controlling the diameter and size of the pupil and the amount of light reaching the retina.
Identifier: GO:0061072
Parent terms: is a anatomical structure morphogenesis; part of camera-type eye morphogenesis
Aspect: biological process
Evidence codes: IEA electronic annotation; IEP expression pattern

Genes annotated directly (4):
- PAX6 (paired box 6): involved in, IEA
- HIPK2 (homeodomain interacting protein kinase 2): involved in, IEA
- WNT9A (Wnt family member 9A): involved in, IEP PMID:16258938
- WNT2B (Wnt family member 2B): involved in, IEP PMID:16258938
